# Stat6 (signal transducer and activator of transcription 6) (part 1 of 4)

Organism: Mus musculus
Source: UniBind robust binding sites
Method: ChIP-seq peaks with a well-placed motif match, within 1000 bases of a transcription start site; from most of the collection's experiments

Genes with a site, most supported first (9981):
Sft2d2, Cd84, 1110002J07Rik, Gm26576, Matk, Gm11541, Ubald2, Gm807, Mir6541, Dok2, ENSMUSG00000114443, Ralgds, Dynlt4, Btbd19, Cnr2, Gm33370, Gm33100, Gm44204, H1f8, Irag2, ENSMUSG00000087896, Picalm, 2310010J17Rik, Itgax, Gm45555,
Psmb10, Gm45746, Scn2b, Arid5a, Dock10, Rnasel, Gm47693, ENSMUSG00000097742, Lcp2, Zkscan6, Vrk1, ENSMUSG00000053499, Ankrd55, Gm26660, Gm8705, Zfp623, Socs1, Gm49604, Srf, Galm, Crem, Slc15a3, ENSMUSG00000118027, Pdcd1lg2, Cst7,
Manbal, Dapp1, Col15a1, Gm43610, Gm19619, Gm44182, Lair1, Gm23099, Plekhf1, ENSMUSG00000109171, Rrp8, Ilk, Cd151, Gm45805, Slc17a5, Mid1, G530011O06Rik, Il18rap, Gm37535, Gm37760, ENSMUSG00000077516, Tor3a, Gm18407, Ifi204, Gm37800,
Tnfaip3, Arg1, ENSMUSG00000112758, Ranbp2, Agpat3, Gm38575, Ppm1h, Med7, Gm12195, Gm2a, Nlrp3, Nlrp1b, Slfn8, Ccl3, Zfp652, Cdk12, Unk, Sgsh, Slc26a11, Rnf213, Bahcc1, Pik3cg, Rin3, ENSMUSG00000101862, Naa35,
Zfp493, Klhl33, Ang2, Gga1, Lpp, Parp9, Dtx3l, Gm9584, D16Ertd472e, Cbr3, Cnpy3, Trem2, Hdgfl2, Ticam1, Birc6, Wdr36, Sting1, Poli, Slc14a1, Gm50209, Zfp91, Lpxn, Gm44505, Il1rn, Slc2a6,
Gm13556, Gm25081, ENSMUSG00000108210, ENSMUSG00000086546, Wipf1, Sestd1, Rnf24, Cd40, Fcrl2, Gm5544, Cd53, ENSMUSG00000084119, Nsun4, Cd52, ENSMUSG00000048406, Gm42660, Gm6116, Gm42602, Gm42601, Oas1c, Oas1b, Hcar2, Kmt5a, ENSMUSG00000106691, Snx8,
ENSMUSG00000106674, Tes, Tbxas1, Tnip3, Clec4a1, Grcc10, Rnu7, Parp11, Clec7a, Gm19434, Tfpt, Prpf31, B9d2, Tm6sf1, Gm45014, Slc7a2, Irf2, Gm16675, Jaml, Clpx, Ciao2a, Gm29395, Dcaf1, Cmtm6, Elf4,
Mrpl30, Mitd1, Gm37347, Gm31812, Fzd7, ENSMUSG00000089093, Gm26287, Mettl21a, Gm37931, Ptprc, Nek7, Tor1aip1, Tor1aip2, Desi2, Gm47770, Mical1, Gm35154, Tmem26, ENSMUSG00000090230, ENSMUSG00000112082, Gm34983, Glipr1, Gm23182, Ehbp1, Ublcp1,
ENSMUSG00000083017, Havcr2, Ifi47, Zfp62, Mir7671, Fbxw10, Per1, Mink1, Ankfy1, Ift20, Tnfaip1, Slfn2, Wfdc17, Stat5b, Atp6v0a1, Gosr2, C130046K22Rik, Grb2, Ccdc40, Tbc1d16, Gm11792, Arf6, ENSMUSG00000052673, Hk3, Cast,
Plpp1, Mir449a, Mir449b, Pip4p1, Supt16, ENSMUSG00000097533, Irf9, Wdr70, Il7r, Pced1b, Hapstr1, Bcl6, Gm37419, Cd200r4, Ifngr2, Wdr27, 1600012H06Rik, Ube2i, Treml2, Atl2, ENSMUSG00000117582, ENSMUSG00000117504, Mir6361, Cd14, ENSMUSG00000088804,
Malt1, Ndufv1, Ms4a6d, Ablim1, ENSMUSG00000086340, Mir7655, Abl1, Gm13427, LOC139307843, Slc39a13, Arhgap11a, Chac1, Cst3, Id1, Aar2, Dhx35, Cass4, Zbp1, Ogfr, P2ry13, P2ry12, Mir15b, Mir16-2, Lmna, Lamtor2,
S100a3, Fcgr1, Mob3b, Dnaja1, Mir207, Ccdc180, Rraga, Orc1, Prpf38a, Spata6, Ccdc163, Mmachc, Sh3bgrl3, Wdr86, Slc2a9, Atp10d, Aff1, Gm43593, Triap1, Gatc, Gm42917, Camkk2, Gm43684, Ccl24, Tfec,
St7, Gm42852, Lncpint, Cnot4, Trbv1, Gm38276, Rmnd5a, ENSMUSG00000108574, BC035044, Sult6b2, Epn1, Zfp541, 2310022A10Rik, Zfp715, Klk1b11, Gm45135, Nipa2, ENSMUSG00000087178, Gm44851, Tmem126b, Fam168a, 9430038I01Rik, Nrg1, Gm45546, Mpv17l2,
Gm45778, 4921524J17Rik, 1700051O22Rik, Syce1l, Dcun1d5, Dync2h1, Birc3, Yipf2, Timm29, Slc37a4, Gm26306, ENSMUSG00000087801, ENSMUSG00000097111, ENSMUSG00000052143, Ppp2r3a, Cmc1, Gm17399, Gm47095, Gm47097, Rpl10, Tasl, Gm8202, Rs1, Tlr8, Adhfe1,
ENSMUSG00000084817, Casp8, Gm38062, A630001G21Rik, Serpinb12, Ccdc93, Gm37954, Ctse, Elk4, Gm26979, Usf1, Ifi203, Fh1, ENSMUSG00000094131, B230208H11Rik, Calhm6, Lilrb4a, Psap, Rhobtb1, Gm46234, ENSMUSG00000111897, Rps15, Gadd45b, Sirt6, Txnrd1,
Bltp3b, Ccdc38, Gm48868, Gm48851, Krr1, Inhbe, Stat2, Pes1, Nf2, Gm22123, Specc1, Tvp23b, Tnfsf13, Nlrp1a, Nlrp1c-ps, Ccl2, Nme1, Nme1-nme2, Snf8, Tex2, Abca6, Gprc5c, Itsn2, Gm3625, Klhl28,
Togaram1, Tmem229b, Gm49654, ENSMUSG00000113249, Serpina3f, Serpina3g, ENSMUSG00000082396, Wrnip1, ENSMUSG00000088573, Edn1, Sema4d, Gm16578, Zfp456, Gm28041, Zfp429, Zfp874a, Gm38307, ENSMUSG00000113631, Plk2, ENSMUSG00000114656, Fhit, Rnf31, Psme2, Tgm1, Arl11,
Gm34589, Selenop, Gm23220, Ep300, ENSMUSG00000080527, Rangap1, Gm16537, 9230117E06Rik, C730014E05Rik, Xxylt1, B4galt4, Filip1l, Mir99ahg, Synj1, Runx1, Tagap, 9530082P21Rik, Mapk14, Cdkn1a, Rasal3, Sema6b, Ralbp1, ENSMUSG00000117335, Epas1, Rhoq,
Gm31019, Tnfaip8, ENSMUSG00000086600, Rps14, Fbxo38, Spink10, ENSMUSG00000118101, Pmaip1, ENSMUSG00000091695, Ehd1, Gm14963, Slc3a2, Tut1, Ms4a7, Gm47242, Fam111a, ENSMUSG00000117964, Cpeb3, Msantd7, Hspa14, Cdnf, ENSMUSG00000087187, Arhgap15, Nmi, Itga4,
Secisbp2l, Atp8b4, Gm11673, Xrn2, Commd7, ENSMUSG00000074629, Gm14267, Gnas, ENSMUSG00000087902, Pmvk, Adar, ENSMUSG00000093507, Gstm1, Extl2, Slc30a7, ENSMUSG00000085295, ENSMUSG00000085558, Plekhf2, Nbn, Junos, Epb41, Tmem50a, Pik3cd, Camta1, Nadk,
Gm16008, Babam2, Tbc1d14, Tmem156, Wdfy3, ENSMUSG00000106492, Gm43855, Gm43274, Oas1a, Gm15747, Sun1, C130050O18Rik, Gm15739, Clec5a, Mrpl53, ENSMUSG00000087578, ENSMUSG00000108185, Gm43635, Gm43982, H4c16, Gm43969, Arhgdib, Mgst1, Apoe, Ceacam19,
4732471J01Rik, Lipe, Cd33, Zfp175, Gm44818, Ap2a1, Plekha4, Ppp1r15a, ENSMUSG00000109203, Eed, E230029C05Rik, Mrpl48, Rab6a, Trim12a, Gm15133, Lyrm1, Itgam, ENSMUSG00000108596, Pgghg, Ifitm6, Tnfrsf26, Nsd3, Lsm4, Ap1m1, ENSMUSG00000003812,
Ciao2b, ENSMUSG00000054069, Ap1g1, Gm26759, Cwf19l2, Casp4, Zfp26, Gm47633, Gm16096, Ubash3b, ENSMUSG00000111167, Gm37842, Enox2, Btk, ENSMUSG00000081187, Inpp4a, Gm28982, Mir6353, Asb1, Ptgs2os2, Fcrlb, Cd48, ENSMUSG00000103083, Slamf1, Slamf9,
Ifi207, Mndal, Or10aa1, Cox20, ENSMUSG00000086350, Gm38293, Hebp2, Gm48172, Socs2, 5730420D15Rik, ENSMUSG00000112544, Il23a, Or2v1, Ltc4s, Mfap3, Myo1c, Gm12341, Rpl23a, ENSMUSG00000065676, Suz12, Tefm, Ccl7, Ccl12, Rffl, Slfn5,
Slfn10, Spag9, Mrpl45, Psmd3, ENSMUSG00000085955, Stat5a, Gm11661, Gm22000, Cd300ld, Eif4a3, Mafg, Matn3, ENSMUSG00000113587, Agmo, Fbxo33, Slc38a6, Gm39473, Adck1, Gm5655, 1700064M15Rik, ENSMUSG00000101814, Gdi2, Mir1896, 4833439L19Rik, Aopep,
Zfp458, Gm17039, Gm28044, Zfp953, Zfp58, Zfp729b, Lpcat1, Erap1, Gm37641, Gm5086, Gm41071, Wdfy4, Arhgap22, Rnase6, Xpo4, Spata13, Wdfy2, Mir8098, Card6, Prkaa1, Tars1, Gm10384, Gm17035, Exosc4, Slc25a17,
Gm15835, Ciita, ENSMUSG00000087384, Mpv17l, Pdxdc1, Nrros, Dynlt2b, Itgb5, Parp14, Nxpe3, Gm10791, ENSMUSG00000085705, Ergic1, Pi16, ENSMUSG00000092219, H2-T24, Gm25008, Sgo1, Adgre4, Gm22542, Garem1, Reep5, Gm49972, Mppe1, Rpl17,
Snord58b, Mus81, ENSMUSG00000117966, Fermt3, Cox8a, Eml3, Rom1, Gm336, Pum3, Sgms1, Cutc, Cox15, ENSMUSG00000117848, Gm37520, Gm37766, Mindy3, Slc25a25, Gm13467, Ift70a2, Dusp19, Gm52948, Ctnnd1, Eif2ak4, Zfp106, Dtwd1,
Fam227b, Usp8, Gm14321, Tpd52, ENSMUSG00000088004, Myef2l, E2f5, Sirpd, ENSMUSG00000102715, Gm37170, Gm30292, 4931440P22Rik, Sema4a, Gm42819, Wdr77, Atp5pb, Gm42890, Rbm15, Gm42994, Gm10959, Gm9408, Gbp7, Gbp2, Gm16325, Prkacb,
4930480G23Rik, Tlr4, ENSMUSG00000088367, Ccdc171, Dennd4c, Calr4, Akr1a1, ENSMUSG00000087307, Gm23845, Fgl2, Cenpa, Dthd1, C030018K13Rik, Gm43795, ENSMUSG00000083700, Gbp11, Oas1g, Gm42907, Abcb9, ENSMUSG00000093344, Bri3, ENSMUSG00000106734, Samd9l, Gm13852, Gm38294,
Casp2, Skap2, Gm44077, ENSMUSG00000081872, ENSMUSG00000086946, Hpgds, Capg, Cd207, Nagk, Snrnp27, Arhgap25, Gm44198, Vgll4, Rad52, ENSMUSG00000097831, Ltbr, Pde6h, Sinhcaf, U2af2, Gm45133, Akt2, Zfp790, 1700020L13Rik, Cox6b1, Zfp719,
ENSMUSG00000108783, Arrdc4, Zfp710, Rps3, Snord15a, Arap1, Il18bp, Nlrp10, Dennd5a, Arl6ip1, Eef2k, Gdpd3, Bet1l, Ric8a, Gm45785, Tpcn2, Mcf2l, Cdc16, ENSMUSG00000085672, Clcn3, ENSMUSG00000087266, Babam1, Elmod2, Itfg1, Phkb,
Katnb1, Tmem208, Fbxl9, ENSMUSG00000110592, Cdt1, Bco2, Il18, Dennd4a, Usp3, U2surp, Gm28424, Atp2c1, Iqcf1, Cish, 4930447F24Rik, Shisa5, F9, Gm14742, Efnb1, Cysltr1, Gm38342, Smap1, Neurl3, Actr1b, Klf7,
Ikzf2, Mrpl44, Cab39, Gpr55, Gm37447, Ilkap, Hdac4, Gm25384, Gm29597, ENSMUSG00000097113, Gm37045, ENSMUSG00000103238, Klhl20, Arhgap30, Igsf8, Nvl, Cnih4, Tlr5, Rpl21-ps1, Gm32250, Cr1l, Plekhg1, Gm48614, Gm48324, ENSMUSG00000097705,
Mir6905, Gm49339, Lilrb4b, Supv3l1, 4930507D05Rik, Dapk3, 1810014B01Rik, Igf1, ENSMUSG00000090665, Gm4065, B4galnt1, Ddit3, ENSMUSG00000092384, LOC139637967, Baz2a, Pan2, Esyt1, Rps26, Ppp4r3b, ENSMUSG00000086725, Rtn4, Mgat1, Rapgef6, Slc36a1os, Fam114a2,
Gas7, Pik3r6, ENSMUSG00000070354, Evi2a, Utp6, Nr1d1, Dusp3, Cfap97d1, Ubtf, Trim47, Lgals3bp, Dus1l, Rdh14, Cmpk2, Sypl1, 4933406C10Rik, Pnpla8, Gm47096, Rhoj, Sptlc2, Gm48585, Serpina3i, Tecpr2, Cinp, Gm48405,
Tmem179, ENSMUSG00000094787, Ighv8-7, Ggps1, Arid4b, Zfp322a, Gm11338, Ripk1, Serpinb6a, Gm34466, ENSMUSG00000062461, Cd180, ENSMUSG00000114775, ENSMUSG00000114307, Gm38397, Ngdn, Pspc1, Rims2, Ptk2, Gm49066, Plec, Rac2, Gm49539, H1f7, Tmt1a,
Galnt6, Soat2, Zfp740, Prr13, Gm15885, Rrn3, Abcc1, Prkdc, Mcm4, Mzt2, Hcls1, Gm20942, Gm11146, Il10rb, Prdm9, Spsb3, Nubp2, Gm36199, ENSMUSG00000117575, Plin3, Gpr108, Gm17133, Gm49871, Nlrc4, Gm31645,
Rasgrp3, Hrh4, Galnt1, Mocos, Fam53c, Gm22200, ENSMUSG00000118117, Napg, ENSMUSG00000118045, Mrpl11, Slc25a45, Batf2, Polr2g, Gm50280, Cd274, Cstf2t, Sgms1os1, Sorbs1, Add3, Atrnl1, Suv39h2, Mrc1, 4930447M23Rik, Pdss1, ENSMUSG00000069136,
Ttf1, ENSMUSG00000075416, Cdca7, Mga, Morrbid, ENSMUSG00000086637, Pank2, Scrt2, Tomm34, ENSMUSG00000085129, Mrgbp, Fabp5, Snx16, Gm5150, Anxa5, 1810062G17Rik, Mir7009, Jtb, Celf3, ENSMUSG00000074344, Chil3, Chil4, AI504432, Psrc1, Gm12522,
Gm43542, Gm43010, Hadh, Bank1, Asph, Bag1, Chmp5, Ptbp3, Gm49891, Mysm1, ENSMUSG00000086251, Slc6a9, Gm12863, Zfp362, Zfp933, Abcb1a, ENSMUSG00000106950, Zfp512, Zcchc4, Srd5a3, Gm43545, Chek2, Hscb, Gm42913, Gm43661,
Glt1d1, Nxpe5, Braf, Ssbp1, ENSMUSG00000044867, Hibadh, Mindy4, Ppm1k, Rpia, Gm43588, Gm20705, Foxp1, Smco3, Aebp2, Gm44013, Numbl, ENSMUSG00000084974, Catsperg1, Gm44836, Ctu1, Atf5, ENSMUSG00000074141, Nup62, Rpl18, ENSMUSG00000003271,
E2f8, Prc1, Gm44704, Pgap2, Fhip1b, ENSMUSG00000089306, Gm45515, Itpripl2, Gm44850, E230032D23Rik, 4931415C17Rik, Gm5345, Gm32568, Naf1, Slc25a42, Cyp4f18, Fam32a, Gm30329, ENSMUSG00000082491, Rnaseh2a, ENSMUSG00000098534, Heatr3, ENSMUSG00000055968, Mir7071, Cyld,
Mlkl, Gm24646, Gm47175, Arih1, Gm48855, Atosa, Elovl5, Snx14, ENSMUSG00000111666, Ubp1, Cnot10, Ccr3, Cfp, Arhgef6, ENSMUSG00000109459, ENSMUSG00000081004, Tsc22d3, Gm8199, Apex2, Ribc1, Smc1a, Sh3kbp1, Gm1720, Ly96, Slc67a2,
Rftn2, ENSMUSG00000097649, Clk1, Xrcc5, Slc11a1, Atg16l1, Ugt1a7c, Lrrfip1, St8sia4, 1810006J02Rik, Serpinb7, Steap3, Ikbke, Ppp1r12b, Rgs18, A830008E24Rik, Alyref2, ENSMUSG00000094668, Slamf6, Pigm, ENSMUSG00000104351, Slamf8, Kmo, Angel2, Smpd2,
Ppil6, Scml4, Gm47927, Prdm1, Gm48065, Nrbf2, Ggt5, Sumo3, Fam174c, Mfsd12, Arl1, Gm4925, Cdk17, ENSMUSG00000094249, Gm15666, Mir6412, Slc16a7, Gm29585, Zc3h10, Dnajc14, H2az2, Ccm2, Eldr, Plek, Gm12057,
Fancl, Gm5431, Gm12185, Mgat4b, Cby3, Trim11, 2310058D17Rik, Trpv2, Polr2a, Gm12311, Scimp, Xaf1, Scarf1, Crlf3, Ccl8, Slfn9, Med13, Lrrc59, Phb1, Fbxl20, Rara, Polg2, Aatk, Gm16267, Strn3,
Hif1a, Wdr89, Fntb, Rab15, Srsf5, ENSMUSG00000112880, Riox1, Gm26571, Ptgr2, Gm19238, Serpina3c, Serpina3h, Serpina3n, Aoah, H3c7, H2bc6, ENSMUSG00000080741, Cd83, Rgs14, Rsl1, Pdcd6, ENSMUSG00000114554, Fam169a, Rgs7bp, ENSMUSG00000098836,
ENSMUSG00000099323, ENSMUSG00000114352, Tmem273, ENSMUSG00000086124, Tlr11, Pnp2, Mettl17, Trav16, ENSMUSG00000072492, Tinf2, Gm49067, Cma1, Sugt1, ENSMUSG00000115762, Pcca, Gm20957, ENSMUSG00000115547, Derl1, Slc45a4, Ift27, Gm49694, Smdt1, Gm49173, Gm5475, Eif4b,
ENSMUSG00000085048, Litaf, Top3b, A930003A15Rik, ENSMUSG00000099233, Gm49598, Parl, ENSMUSG00000116617, Lrch3, Retnla, 1700022E09Rik, Pros1, Mrpl39, Tiam1, ENSMUSG00000116582, Gm10785, 3300005D01Rik, Synj2, ENSMUSG00000117007, Slc37a1, Ccnd3, Fem1a, Wdr43, ENSMUSG00000117637, Srsf7,
Ttc39d, Fem1c, Nedd4l, F830208F22Rik, Sf3b2, Gm50203, Malat1, Gm50139, Gm28935, Smarca2, D930032P07Rik, Jak2, Gm46644, Cuedc2, A230108P19Rik, Abi1, Gm38383, Inpp5e, Sec16a, Adamts13, Gm25541, Gm13421, Pkn3, Slc2a8, ENSMUSG00000085201,
Tank, Gm13565, Dhrs9, Hat1, Ube2l6, Mapda, Lcmt2, Ap4e1, Gm14210, Bpi, Elmo2, Zmynd8, Zfp64, Rps21, Mir3091, Mir3092, Gatb, ENSMUSG00000085527, Slc50a1, Ilf2, ENSMUSG00000087610, ENSMUSG00000088185, Gm43435, Sass6, Trmt13,
Gm24337, Sdcbp, ENSMUSG00000092724, Rragd, Akirin2, Gm26049, Cd72, Gne, 1700055D18Rik, Tmem268, Gm12609, ENSMUSG00000084624, Akirin1, Sf3a3, Zmym6, Tmem222, Paqr7, Clic4, ENSMUSG00000066178, Dhrs3, Yes1, Nop14, Grk4, Gm40304, Pcdh7,
4932441J04Rik, Tlr1, Gm43499, Mir5619, Galnt9, Gm42778, Gm30657, Vps29, Rad9b, Fam216a, Gpn3, Ogfod2, ENSMUSG00000085433, Ncf1, Rhbdd2, Trappc14, 6330418K02Rik, Pomp, Lsm8, ENSMUSG00000106874, Snd1, Rbm28, Gm23346, Gm44439, Arpc4,
Irak2, Gm16556, Clec4b1, Gm16174, Zfp36, Nosip, Prrg2, Cd37, ENSMUSG00000109602, Spty2d1, Gm32031, Gm44936, Gm45206, Ttll13, Gm10160, ENSMUSG00000109341, Nars2, C230038L03Rik, Tsku, Ppme1, C2cd3, Eif3f, Copb1, Tufm, Ppp4c,
ENSMUSG00000064429, Abraxas2, Tssc4, Ppfia1, Msr1, Ndufa13, Tssk6, Ushbp1, Mrpl34, Bst2, Adcy7, Ccl17, Nae1, Ca7, Cog8, Nip7, Osgin1, Irf8, Sipa1l2, Kbtbd3, Aasdhppt, Zfp317, 1810064F22Rik, Acat1, ENSMUSG00000095738,
ENSMUSG00000095892, Ccnb2, Arpp19, Cyb5r4, Nck1, Csrnp1, Gm34425, Gm26797, Ccr1, Ccr5, Mcts1, Nono, Diaph2, Tceal8, Pfkfb1, Tpp2, Ppil3, Nif3l1, Eef1b2, Ndufs1, Zfp142, Bcs1l, Slc16a14, Hjurp, Sh3bp4,
Gm53038, ENSMUSG00000100247, Ubxn4, Rab29, Ddx59, 9230116N13Rik, Gm28556, Uchl5, Gm25663, Gm29170, Ncf2, Gm10522, Fcgr4, Ndufs2, Ifi211, Rrp15, ENSMUSG00000097784, Traf3ip3, Ipcef1, Akap7, Fyn, Gstt2, Mif, Itgb2, Pdxk,
Cactin, Dohh, Ncln, Gm29684, Tmtc2, Gm15663, Tspan8, R3hdm2, ENSMUSG00000086499, Znrf3, ENSMUSG00000084280, Aftph, ENSMUSG00000082750, Hspa4, ENSMUSG00000081107, Pmp22, Snord118, Asgr2, Clec10a, Vps53, Timm22, Rab11fip4os1, Ccl6, Lasp1, B230217C12Rik,
Coasy, 4930417O22Rik, G6pc3, ENSMUSG00000106014, Prkar1a, Cdc42ep4, Cd300ld3, Socs3, ENSMUSG00000077830, Gm23676, Nampt, Hectd1, Churc1, Rad51b, Zfyve26, Psen1, Gm47943, Abcd4, Nek9, Gpatch2l, ENSMUSG00000086689, Ighv8-6, Ighv1-58, Ighv8-13, ENSMUSG00000105123,
Gm5441, Dusp22, Prpf4b, ENSMUSG00000113170, Gm29458, Mylip, Nup153, Dok3, Zfp455, Zfp595, Tmem161b, A230107N01Rik, Cdk7, Erbin, Rnf180, Il6st, Nnt, ENSMUSG00000116207, Anxa7, Psmc6, Gm49004, Parp2, Rpph1, Ajuba, Mphosph8,
Btf3-ps18, Nuggc, Ccdc25, ENSMUSG00000114618, Itm2b, Htr2a, Epsti1, Retreg1, Gm49215, Spag1, Gm9920, Sla, Trappc9, Ly6e, Gm37042, Parp10, C030006K11Rik, Apol7c, Csf2rb2, Enthd1, Ccdc134, Prkag1, Zc3h7a, Gm18334, Klhl6,
Rubcn, Igsf11, Ift57, Samsn1, Ifnar2, Ifnar1, 1700029J03Rik, 1600002D24Rik, Gm7177, ENSMUSG00000118107, Crebrf, Gm26724, Gm49803, Ppil1, ENSMUSG00000118295, Or5v1, Or5v1b, Clpp, Trip10, Ppm1b, Gm50024, Taf4b, Zfp35, Srp19, Rbm27,
Gm4013, Srfbp1, Seh1l, Gm26910, ENSMUSG00000088659, Tmx3, ENSMUSG00000024869, Nudt8, 4833408A19Rik, Eif1ad, Banf1, Cfl1, Ppp2r5b, Gm50343, ENSMUSG00000100529, Gm50276, Gm20616, A930007I19Rik, Gm25268, Pi4k2a, Scd2, Slc68a1, Nt5c2, Sfr1, Dclre1c,
Prpf18, Nudt5, Cdc123, Arl5b, Nsun6, Tor4a, Rexo4, Urm1, Cercam, ENSMUSG00000039798, Ptges2, ENSMUSG00000082330, Slc25a12, Cerkl, Zswim2, Ptprj, ENSMUSG00000085471, Hsd17b12, Gm10801, Nutm1, Aqr, Knl1, Rmdn3, Ubr1, Galk2,
Il1a, Ap5s1, Lamr1-ps1, Gm14165, Pigu, Mir695, Cnbd2, Scand1, Adnp, Gm38335, Tbl1xr1, ENSMUSG00000106584, ENSMUSG00000102510, Mbnl1, Slc33a1, Tiparp, Khdc4, Gm43714, Muc1, Gm42782, Phgdh, St7l, Capza1, I830077J02Rik, Strip1,
ENSMUSG00000078604, Gm29736, Gclm, Arln, 4933405D12Rik, Gm43351, Gm42567, Eif4e, Mir1956, Gm43614, Casp8ap2, Slc35a1, Nol6, Fam219a, Dnai1, Atosb, Abca1, Pole3, 4933430I17Rik, Hacd4, Scp2, Nrdc, Gm12862, Macf1, Spata21,
Cd36, Cdk5, Abcf2, Gm43611, Gm43852, Sh3bp2, ENSMUSG00000106808, Gm43717, 2010109A12Rik, Ccni, Gm26692, ENSMUSG00000105421, Ssh1, Pheta1, ENSMUSG00000104719, Gm42651, Sbno1, ENSMUSG00000099144, Rilpl2, Chchd2, Gusb, Gm43018, Castor2, Gm15627, Ssc4d,
Psmg3, Gm26938, ENSMUSG00000106759, Gng11, Kdm7a, Gm49041, Cycs, 5430402O13Rik, Znrf2, ENSMUSG00000088832, Tgoln1, Tet3, Xpc, Lsm3, Brpf1, Gm43935, Hnrnpf, Gm43863, Bms1, Slc2a3, Clec4a2, Lpar5, 2310001H17Rik, Pyroxd1, Tmem150b,
Isoc2b, Zfp444, Dmpk, Gmfg, Gm44699, Zfp260, Proser3, Pih1d1, Aldh16a1, Gm44913, Clns1a, Rsf1os2, Anapc15, Or51r1, Igsf6, Nupr1, AI467606, Zfp696, Gm45501, Hras, Lrrc56, Cyp4v3, Tmem192, Gm15656, Atp6v1b2,
Slc18a1, Yjefn3, Colgalt1, Large1, Or10k2, Mir27a, Mir24-2, Mir23a, Gm26532, Mir3074-2, Prdx2, Thsd8, Mt1, ENSMUSG00000110524, Pard6a, Acd, Aars1, Mir1957b, Mmp8, Zfp560, ENSMUSG00000110910, Shfl, Vwa5a, Gm48277, Gm47596,
Mindy2, Eef1a1, Gm36927, Trf, Gm17040, Arih2, ENSMUSG00000098161, Ikbkg, ENSMUSG00000088278, Prkx, Pcyt1b, Slc7a3, Srpx2, Il1r1, Gm17970, Tmem169, Pecr, Gm29358, ENSMUSG00000094834, Gm19582, Mroh2a, Gm38130, Rnu4atac, ENSMUSG00000107722, Ddx18,
Rassf5, F730311O21Rik, ENSMUSG00000096712, Smg7, C230024C17Rik, Stx6, Fcer1g, ENSMUSG00000091993, Ncstn, Copa, Gm37519, Gm37033, ENSMUSG00000097416, ENSMUSG00000101621, Fbxo30, ENSMUSG00000097007, Abracl, Rpl32l, Pde7b, ENSMUSG00000097739, Tbpl1, Gm15271, Gm47830, ENSMUSG00000111131, Vsir,
Gm31763, Zwint, Cabin1, Trpm2, Sbno2, Mob3a, Izumo4, Eef2, BC025920, Ttc41, Tmcc3, Cradd, Ccdc59, Mettl25, Nup107, Sros1, Tspan31, A730063M14Rik, Arhgap9, Shmt2, Nabp2, Rab5b, Tmem198b, Lif, Actr2,
ENSMUSG00000083792, Prorsd1, ENSMUSG00000085165, Uqcrq, Irgm2, Cops3, Akap10, Snord49a, Cd68, Gm12316, Prpf8, Pex12, Vmp1, Ptrh2, Gm11537, Med1, Ifi35, ENSMUSG00000065944, Arhgap27, Taco1, ENSMUSG00000085255, Amz2, Cd300lb, Fbf1, Dnmt3a,
ENSMUSG00000042976, ENSMUSG00000112865, Exd2, ENSMUSG00000064714, Nrde2, Dglucy, Gm37511, ENSMUSG00000106325, Itgb8, Tasor2, Zscan12, H2bc9, H2bc4, H2ac6, ENSMUSG00000104997, Ripor2, E2f3, Gm47730, Gm47754, ENSMUSG00000114800, Hivep1, Fgd3, Cenpp, Nol8, ENSMUSG00000113257,
Gm47602, Atg10, Ptcd2, Mrps27, Gapt, Setd9-ps, Gm15287, Psmd6, Ecd, Fam149b, Trdv5, Mrpl52, Ipo4, Cpap, Cryl1, Phf11d, ENSMUSG00000099039, Pinx1, Hmbox1, Ints9, Bnip3l, Cysltr2, Elf1, ENSMUSG00000114980, Mbnl2,
Gm2150, Spef2, ENSMUSG00000115230, Oxr1, Eny2, Nudcd1, Zhx2, Atad2, ENSMUSG00000099295, Zc3h3, Dgat1, Cpsf1, Lrrc24, Ncf4, Nol12, Polr2f, 1700088E04Rik, Mrtfa, Nup50, Gm22818, Dennd6b, Lima1, Gm49494, Larp4, ENSMUSG00000084688,
Atg101, Pcbp2, Gpr84, Nagpa, Pmm2, Tmem186, Map3k13, 1300002E11Rik, Senp2, Gm15651, Rtp4, Opa1, Dlg1, Tm4sf19, Eaf2, Golgb1, Gm49599, Tigit, Gm49704, ENSMUSG00000116927, Gm6553, Rgmb, Pgp, ENSMUSG00000002250, Gm49868,
Agpat1, Prrc2a, Gm17705, Gtf2h4, ENSMUSG00000092556, Rab5a, Kat2b, Ptprs, Micos13, Gtf2f1, ENSMUSG00000109739, Gm50020, Cdkl4, Gm7400, Ccny, Rmc1, ENSMUSG00000117573, Hars1, Hars2, ENSMUSG00000065145, Tcerg1, Zfp608, Gm4221, Smim3, Ptpn2,
Tcf4, Pold4, Peli3, B3gat3, Gm50346, Gm45116, Gcnt1, Anxa1, Tnks2, Hhex, Hells, Gm27042, Pgam1, Scd4, Hif1an, Fbxw4, Ldb1, Pprc1, Zdhhc6, Vti1a, ENSMUSG00000117790, Apbb1ip, Acbd5, Pnpla7, Brd3,
Coq4, Trub2, Ptpa, Gm37169, Zbtb6, Stam2, Gm13616, Ssb, Ift70a1, Accs, ENSMUSG00000075020, Lmo2, Cstf3, Ino80, Ndufaf1, AV039307, Ttbk2, Bloc1s6, Bloc1s6os, AU019990, Mcm8, Trmt6, Bcl2l1, Rab5if, 5430405H02Rik,
Gm14221, Ube2c, ENSMUSG00000086453, Slc9a8, Mfn1, 5430434I15Rik, Gm24150, 6430573P05Rik, Gask1b, ENSMUSG00000102191, Gm16000, Prcc, Gpatch4, Cks1b, Shc1, Pi4kb, Mir8099-1, Gm25199, Gm43149, Lrig2, Dennd2d, 2010016I18Rik, Gm43070, Lrif1, Vav3,
Agl, Gm43011, Lamtor3, Gm43689, Odf2l, ENSMUSG00000106515, Zzz3, Gm43857, Rmdn1, Coq3, ENSMUSG00000087049, Ccdc107, Rmrp, Slc31a2, Usp1, Pde4b, Oma1, Urod, Hectd3, Nfyc, Zmpste24, Fgr, Id3, C1qc, ENSMUSG00000092909,
Gm52956, ENSMUSG00000084807, Icmt, Aurkaip1, Sri, Gm15730, Hgf, Rheb, Zfp513, Gm43659, Acox3, 5830416I19Rik, Klf3, Rbm47, Nfxl1, Cox18, Pf4, Rchy1, Thap6, Slc10a6, Lrrc8d, Ddx51, Noc4l, Grk3, ENSMUSG00000094377,
Oas2, Arpc3, Abhd11, Bcl7b, Gm42731, Styxl1, Mdh2, Ywhag, Gnb2, Epo, Gm42424, Ints1, ENSMUSG00000087248, Gm42883, Ubl3, Gm15408, Pon2, Tmem106b, Slc35b4, Akr1b10, Tmem140, Cyren, Ift56, Trbv10, Trbv20,
Lrrc61, ENSMUSG00000099068, ENSMUSG00000108060, Nod1, Il12rb2, Kdm3a, Usp39, ENSMUSG00000108264, Rtkn, Sfxn5, C87436, Gm43936, Gm44418, Thumpd3, Gm43868, Rpl32, Snora7a, Ccdc77, C3ar1, Fkbp4, Gm10069, Lockd, Ptpro, Eps8, Ppfibp1,
ENSMUSG00000085355, Resf1, Tarm1, 1810019N24Rik, Napa, Gm44698, Zfp607b, Zfp84, Zfp383, Nfkbid, Mir9769, Hpn, 2310002F09Rik, Vrk3, Zfp473, ENSMUSG00000076036, Sphk2, Cyth2, Ctsc, Hikeshi, Gm44860, Slco2b1, P2ry6, ENSMUSG00000110301, Trim30c,
Ipo7, Sult1a1, Coro1a, Tlcd3b, Inpp5f, Inpp5a, Rnh1, Chid1, Nap1l4, LTO1, Bc1, Gm44784, Gm45412, Gtf2e2, ENSMUSG00000049476, Gm45479, Gm45242, Borcs8, ENSMUSG00000079033, Gtpbp3, Slc27a1, Cherp, Mir8111, Get3, Nup93,
Cbfb, Gm45752, Wwp2, Gm10717, Mir101c, Casp1, Mmp13, Icam1, Ldlr, ENSMUSG00000097155, Tbrg1, Smim35, Alg9, Hmg20a, Peak1, Man2c1, Man2c1os, Neil1, Trip4, Csnk1g1, Rab8b, Rps27l, Gtf2a2, ENSMUSG00000087052, Ifrd2,
Gm16343, Uba7, Pdcd6ip, Rpl14, Was, Cybb, Gpr34, ENSMUSG00000093217, Igbp1, Mbtps2, Atp6v1h, Sgk3, Kansl3, 1700066B17Rik, Gm38070, Myo1b, Gm28177, Ccdc150, Maip1, Tyw5, Cd28, Gm28818, Gpbar1, Macir, Gin1,
Ppip5k2, Phlpp1, Gm20753, Vps4b, Clasp1, Mdm4, Gm29257, Gm37368, Rabif, Nav1, ENSMUSG00000104509, Dennd1b, Mettl18, Firrm, Gm4847, Nuf2, Nos1ap, Ufc1, Pea15a, Ifi205, Drc8, Gm5533, Gm37542, Hhat, A130010J15Rik,
Sash1, Gm48483, Bclaf1, ENSMUSG00000069713, ENSMUSG00000110967, Gm40614, Rwdd1, Calhm5, Wasf1, Cdc40, Snx3, Nus1, Dnajb12, Anapc16, Ascc1, Jmjd1c, Ado, Med16, ENSMUSG00000095023, Gm38560, Hsp90b1, ENSMUSG00000092686, Gm48195, Mybpc1, Gas2l3,
Actr6, ENSMUSG00000094523, Helb, ENSMUSG00000040195, Naca, Slc35e4, Cnrip1, Gm12094, Mat2b, Gm12148, Slu7, Pwwp2a, Rack1, G3bp1, Flcn, Dhrs7b, Natd1, Map2k3, Usp22, Snord49b, 2410006H16Rik, Elac2, Pik3r5, Cyb5d1, Naa38,
Ctdnep1, Elp5, ENSMUSG00000105100, Nufip2, Myo18a, Adap2os, Taf15, Scpep1, Tmem100, Abi3, Gngt2, Cwc25, Hspb9, Nbr1, Rdm1, ENSMUSG00000065767, Asb16, Pecam1, Kpna2, Kcnj2, Cd300lf, Exoc7, Tmc6, Asxl2, 1110002L01Rik,
Dnmt3aos, Sf3b6, Ttc32, Nol10, ENSMUSG00000114024, ENSMUSG00000113745, Gm48236, ENSMUSG00000064489, ENSMUSG00000064663, Eapp, ENSMUSG00000096349, Mettl28, Srp54a, Psma6, Mis18bp1, Nin, Hspa2, 4930426I24Rik, Fam161b, Coq6, Ddx24, Eif5, Heatr1, Sugct, Zkscan3,
H4c3, ENSMUSG00000114732, Ranbp9, Gm34084, Syk, Gm47586, Ctsl, Zfp874b, Zfp729a, ENSMUSG00000114923, Zfp738, Zfp273, Mctp1, Rasa1, Tmem167, Xrcc4, Gfm2, Nsa2, Slc4a7, Sec24c, Dennd6a, Dcp1a, Gm49342, Pnp, Gm49038,
ENSMUSG00000114985, Gm16617, Or4e2, Oxa1l, Acin1, 1700123O20Rik, Ift88, ENSMUSG00000021983, Mtmr6, Trim35, 1700001G11Rik, Sorbs3, Tpt1, Gm4285, Gm49001, Pibf1, Dis3, Tgds, Stk24, ENSMUSG00000114998, ENSMUSG00000115543, Dap, Laptm4b, Angpt1, Vps28,
Commd5, Txn2, Csf2rb, Tomm22, 8430426J06Rik, Rbx1, Ndufa6, Nfam1, Siral2, Ddx23, Atf7, Calcoco1, Nckap1l, ENSMUSG00000084304, Tfap4, Gspt1, Mir1945, ENSMUSG00000098652, P2rx6, Lrrc74b, Cd86, Atg3, Slc35a5, Plcxd2, Gm49226,
Morc3, Mx2, Gm21926, Agpat4, Zfp51, Gm49691, Gm7072, Prss22, E4f1, Antkmt, Atp6v0e, Fkbp5, Zfand3, Pknox1, ENSMUSG00000093323, Myo1f, H2-DMb2, Pex39, Mrps10, Tomm6, Tomm6os, Mocs1, Khsrp, Adgre1, Strn
